Relations of Homo sapiens KDM3B in curated interaction databases, through Pathway Commons

KDM3B interacts with ACACA (BioGRID) [PMID 35831314]; ACTC1 (BioGRID) [PMID 30890647]; AK1 (IntAct/BioGRID) [PMID 26496610]; ALOX5 (IntAct/BioGRID) [PMID 28514442, 33961781]; AR (IntAct/BioGRID) [PMID 33640491, 35785414]; ARL10 (BioGRID) [PMID 35844135]; ARL8B (BioGRID) [PMID 35844135]; BAG2 (BioGRID) [PMID 33961781]; BRD4 (BioGRID) [PMID 32416067, 35987950]; CALM1 (BioGRID) [PMID 33961781]; CALM2 (BioGRID) [PMID 33961781]; CALM3 (BioGRID) [PMID 33961781]; CALML3 (BioGRID) [PMID 33961781]; CBX1 (BioGRID) [PMID 35271311]; CHMP4B (IntAct/BioGRID) [PMID 26496610]; CLNS1A (BioGRID) [PMID 35271311]; CPN1 (IntAct/BioGRID) [PMID 28514442, 33961781]; CPNE3 (IntAct/BioGRID) [PMID 24981860]; CREBBP (BioGRID) [PMID 22615488]; CSTA (IntAct/BioGRID) [PMID 24981860]; CUL3 (BioGRID) [PMID 35563538]; DDA1 (BioGRID) [PMID 37689310]; DEPDC1 (IntAct/BioGRID) [PMID 26496610]; DNAJB6 (BioGRID) [PMID 33961781]; EGLN3 (BioGRID) [PMID 26972000].
KDM3B interacts with ELAVL1 (BioGRID) [PMID 19322201]; ELP1 (BioGRID) [PMID 35831314]; ESR2 (BioGRID) [PMID 29509190]; FABP5 (IntAct/BioGRID) [PMID 24981860]; H3-3A (BioGRID) [PMID 36089195]; H3-3B (BioGRID) [PMID 36089195]; H3-4 (BioGRID) [PMID 22615488]; H3C1 (BioGRID) [PMID 36089195]; H3C10 (BioGRID) [PMID 36089195]; H3C11 (BioGRID) [PMID 36089195]; H3C12 (BioGRID) [PMID 36089195]; H3C2 (BioGRID) [PMID 36089195]; H3C3 (BioGRID) [PMID 36089195]; H3C4 (BioGRID) [PMID 36089195]; H3C6 (BioGRID) [PMID 36089195]; H3C7 (BioGRID) [PMID 36089195]; H3C8 (BioGRID) [PMID 36089195]; HIF1AN (IntAct/BioGRID) [PMID 26972000]; HSCB (IntAct/BioGRID) [PMID 28380382]; HSPA8 (BioGRID) [PMID 32687490]; IDH3A (IntAct/BioGRID) [PMID 24981860]; LMNB2 (IntAct/BioGRID) [PMID 26496610]; MAD2L1 (BioGRID) [PMID 33961781]; MAPRE2 (BioGRID) [PMID 35831314]; MAPT (IntAct) [PMID 26269332].
KDM3B interacts with MOB3C (BioGRID) [PMID 37536630]; MOV10 (BioGRID) [PMID 22658674]; MRPL38 (IntAct/BioGRID) [PMID 28514442, 33961781]; MYC (BioGRID) [PMID 30415952]; MYH9 (IntAct/BioGRID) [PMID 26496610]; NAA40 (BioGRID) [PMID 33916271]; NACA (BioGRID) [PMID 35831314]; NCS1 (BioGRID) [PMID 22863883]; NR2C2 (BioGRID) [PMID 30463901]; NR3C1 (BioGRID) [PMID 31182584]; NTRK1 (BioGRID) [PMID 25921289]; NUCKS1 (BioGRID) [PMID 35271311]; NUP50 (BioGRID) [PMID 34079125]; OPTN (BioGRID) [PMID 33545068]; OR52B2 (BioGRID) [PMID 33961781]; PDS5A (BioGRID) [PMID 31010829]; PLEKHA4 (BioGRID) [PMID 31091453]; PLOD1 (IntAct/BioGRID) [PMID 28514442, 33961781]; PML (BioGRID) [PMID 34795231]; PPP4R1 (BioGRID) [PMID 35831314]; PRKN (BioGRID) [PMID 35256949, 35509820]; PTX3 (BioGRID) [PMID 33961781]; RFPL4B (IntAct/BioGRID) [PMID 26186194, 28514442, 33961781]; RNF41 (BioGRID) [PMID 28542518, 29560723]; S100A2 (BioGRID) [PMID 33961781].
KDM3B interacts with S100B (BioGRID) [PMID 33961781]; SERPINB2 (IntAct/BioGRID) [PMID 28514442, 33961781]; SMAD1 (IntAct/BioGRID) [PMID 24981860]; SMYD3 (IntAct/BioGRID) [PMID 26186194, 28514442]; SPAG8 (IntAct/BioGRID) [PMID 23455924]; SRP68 (BioGRID) [PMID 22863883]; TERF2IP (BioGRID) [PMID 34079125]; TH (IntAct/BioGRID) [PMID 28514442, 33961781]; THRSP (BioGRID) [PMID 33961781]; TIPARP (BioGRID) [PMID 35439318]; TOLLIP (BioGRID) [PMID 33961781]; TOP3B (BioGRID) [PMID 35748872]; TRIM11 (IntAct/BioGRID) [PMID 28514442, 33961781]; TRIM67 (BioGRID) [PMID 36215168]; UBC (BioGRID) [PMID 28190767]; USP18 (IntAct/BioGRID) [PMID 19615732]; VCP (BioGRID) [PMID 23383273]; VIRMA (BioGRID) [PMID 29507755]; WWOX (BioGRID) [PMID 24550385]; XPO1 (BioGRID) [PMID 26673895]; YWHAG (IntAct/BioGRID) [PMID 36931259]; YWHAH (IntAct/BioGRID) [PMID 36931259]; ZMYND11 (BioGRID) [PMID 35705031]; ZNF512B (IntAct/BioGRID) [PMID 15231748]; ZRANB1 (BioGRID) [PMID 35944360].